# SERTAD4

Organism: Homo sapiens
Source: Harmonizome dataset Pathway Commons Protein-Protein Interactions
Set type: interacting protein
Association: protein-protein associations from low-throughput or high-throughput protein-protein interaction data
Measurement: association by data aggregation

SERTA domain containing 4.  (NCBI Entrez Gene Database, 56256)

Genes (176):
ACACA, ACACB, ACTB, AKT1, ALB, ANKLE2, ANXA2, ATXN2L, BAG2, C1QBP, CAD, CALM1, CAPZA1, CAPZB, CCT2, CCT3, CCT4, CCT5, CCT6A, CCT7, CCT8, CDC42, CDCA4, DAZAP1, DCD,
DDX17, DDX21, DDX3X, DDX6, DSG1, DSP, DYNLL1, ECH1, EEF1A1, EEF1A2, EEF1B2, ELAVL1, GRPEL1, H1-4, HCFC1, HCFC2, HNRNPA2B1, HNRNPF, HNRNPH1, HNRNPK, HNRNPL, HNRNPU, HSP90AA1, HSPA1B, HSPA5,
HSPA8, HSPA9, HSPD1, IER5, IQGAP1, IRS4, JUN, JUP, KPNB1, KRT1, KRT10, KRT14, KRT16, KRT2, KRT31, KRT32, KRT33B, KRT5, KRT6A, KRT6B, KRT78, KRT81, KRT85, KRT9, LSM12,
MAP7, MATR3, MCCC1, MCCC2, MCM5, MKI67, MOB4, MRPL12, MRPS27, MTREX, MYL6, MYO9A, NME2, NUFIP2, OGT, PABPC1, PC, PCCA, PCCB, PCMT1, PPFIA1, PPME1, PPP2CA, PPP2CB, PPP2R1A,
PPP2R1B, PPP2R2A, PPP2R2B, PPP2R2D, PPP2R5C, PPP2R5D, PPP2R5E, PPP4C, PRDX1, PRDX3, PRDX4, PRPF40A, PRR14L, PRSS1, PSD4, PTK2B, R3HCC1, RAN, RBM25, RBM7, RBMXL1, RECQL4, RPL11, RPL12, RPL14,
RPL17, RPL19, RPL21, RPL23, RPL24, RPL30, RPL4, RPL6, RPL7A, RPLP0, RPLP1, RPLP2, RPS11, RPS14, RPS23, RPS27, RPS27L, RPS4X, RPS6, RPS8, S100A7, S100A8, S100A9, SERBP1, SGO1,
SGO2, SIK2, SKA1, SKA2, SKA3, SLMAP, SMC4, STRIP1, STRN, STRN3, STRN4, SUGP2, TCP1, TMPO, TRIM28, TUBA1B, TUBB, TUBB4B, TUFM, UBA52, VIM, YBX1, YWHAE, ZBTB21, ZC3HAV1,
ZCCHC8

Link: http://www.ncbi.nlm.nih.gov/gene/56256
